JHOS2
Homo sapiens, Harmonizome dataset DepMap CRISPR Gene Dependency

High-Grade Serous Ovarian Cancer cell line (Cancer Dependency Map)

Link: https://depmap.org/portal/cell_line/ACH-000132
Set type: cell line
Association: gene-cell line associations by sensitivity of cell line to gene knockdown
Measurement: relative cell proliferation

Genes (291):
OR8H2, OR5M8, PPM1B, PSTPIP2, DPEP2, GRIK2, MYO3B, OR5D18, OR8U1, OR1A1, OR8H1, UNC13C, OR13C5, FCSK, SULT1A2, OR5AC2, OR5T2, CYP2A7, OR5J2, TAS2R40, OR5AK2, OR4C3, NACC1, OR52A5, OR5AS1,
OR8K5, PRKCE, PTPRK, SLC38A7, CES5A, WWP2, SCN2A, OR5AP2, CETP, NBN, CTNNA3, OXER1, FANCC, ZNF706, AGBL4, NDN, TBC1D10B, DAB1, ROPN1, ST3GAL2, OR5M9, TMUB2, OR9G4, HAS3, QPRT,
OR5L2, TCEAL2, ZNF443, PAPPA2, AKAP11, DDX19B, NPAP1, PRDX1, CFAP210, SLC35A2, CTNNBIP1, TP53BP2, RHAG, MRFAP1L1, FGF7, OR8J1, RIT2, PAX8, DLG5, OR1E1, ADD1, CDH2, CSK, NSFL1C, AGRP,
GAD1, PTPN21, LEO1, GUCA2B, ZDHHC1, SOX17, HTR2A, CRTAP, ADGRG1, TFE3, PDS5B, CLEC18A, GALM, FANCL, LRP2, CACNB1, VAT1, USP54, PLA2G12A, RAB43, C1orf50, FANCE, RNF25, OR5K1, FANCD2,
OR8H3, YIPF6, EPM2A, FAAP24, CBLN1, EVA1B, UACA, VKORC1, KRT40, VSIG4, WDSUB1, ITGAD, MLN, RPRML, MON2, CIP2A, PRKAR1A, SUSD3, HTN3, IL17RE, EXOC3L1, RNF19A, GLCCI1, METTL5, PAGE2,
OR9G1, SMIM29, KYNU, GAB2, CABLES1, OR8J3, OR8I2, NOSTRIN, XKR8, OR13C4, FANCI, OR1K1, CRK, CSNK2A2, ERMAP, OR5D14, SNURF, PARD6B, ABCD2, OR6Q1, PODXL, SALL1, JMJD1C, IRX5, ZNF777,
ATP10A, HBS1L, LAX1, GOLGA6L6, IFRD2, KCNE2, UBR3, OR13F1, MAD1L1, GABRA5, FANCF, RAPGEF4, CYB5D1, GSK3B, SLC3A1, SPINK2, ABI1, CUL4B, ARHGAP29, MSANTD1, ARK2N, TM9SF2, KCND3, TAAR6, APCDD1,
COMMD1, STPG4, PREPL, DGLUCY, CYP4F3, EPB41L2, SIM1, ZZZ3, PPIAL4G, LCE3B, OR13D1, SYNDIG1L, CDCA3, PDE8B, ASB12, C3orf70, ENPP1, UIMC1, LRRN2, KRTAP9-8, USB1, MPHOSPH6, KIAA1549, OR5D16, AP3M1,
ABCC12, SIGLEC15, SMPD3, LYPLA1, ASH2L, OR51B4, TCF24, ELOA2, ANKS1A, DUSP22, DCLK1, OR5M1, PCARE, LUC7L2, CEP350, ZFX, ERCC6L, KRT74, HS3ST4, SLC5A9, TUT7, USP1, SLMAP, DPM2, B3GNT2,
AKAP10, SMURF2, HOXB6, APC, TOX3, CFAP299, FANCM, FGFR1OP2, STRIP1, TBX5, CASK, OR4X1, PPP2R5B, OR1I1, OGFR, SRRM4, RSPO3, ITGB3, KLRG2, YAP1, CDC50A, CXXC4, ARL9, PSG9, RETN,
LIN54, DPM3, XAGE5, CLEC7A, PPIB, TESC, RBM18, FAM222A, NOXRED1, XAGE2, CBLB, PPHLN1, LMAN2, OR10K2, OR5F1, TIPARP, FANCA, SLC75A1, LHFPL4, HOXD10, MPDU1, DRC7, CYP19A1, UBE2T, TMEM50B,
ADGRL3, CACNB4, UGT1A1, RSU1, FANCG, NFIB, FUS, ZBTB12, PRAMEF1, MYL4, FAAP100, RASL11B, PIGB, ZNF285, CPA4, ABCB11
